Alopecia Areata
Homo sapiens, Harmonizome dataset CTD Gene-Disease Associations

A hypersensitivity reaction type II disease resulting in the loss of hair on the scalp and elsewhere on the body initially causing bald spots. (Human Disease Ontology, DOID_986)

Link: http://ctdbase.org/detail.go?type=disease&acc=MESH:D000506
Set type: disease
Association: gene-disease associations by manual literature curation
Measurement: association by literature curation

Genes (10):
CXCR3, STX17, ULBP3, RAET1L, CXCL9, IL2RA, IKZF4, PRDX5, CTLA4, CXCL10
